# Autistic Disorder

Organism: Homo sapiens
Source: Harmonizome dataset CTD Gene-Disease Associations
Set type: disease
Association: gene-disease associations by manual literature curation
Measurement: association by literature curation

An autism spectrum disorder that is characterized by symptoms across all three symptom domains (communication, social, restricted repetitive interests and behaviors), delayed language development, and symptom onset prior to age 3 years. (Human Disease Ontology, DOID_12849)

Genes (273):
ADA, CACNA1C, CACNA1H, CSMD3, MEF2C, PRL, DPYD, DOCK4, GRIA1, GABRA2, GABRA3, GABRA1, GABRA4, GABRA5, PLD5, PAX6, GSTM1, HTR5A, XDH, BTD, DIPK2A, ADRB2, NBEA, PON1, GPR155,
SERPINE1, GABBR2, CNTNAP2, UPB1, LASP1, NF1, PECAM1, SEMA5A, NRXN1, KDM5C, BDNF, CHRNB2, SNTG2, VLDLR, TDO2, GAD1, MIR106B, LEP, ST8SIA2, EN2, DEL16P11.2, TPH2, MYO1D, PTGS2, CAT,
ASMT, UBE2H, ROBO2, OXTR, PRLR, PER1, MCC, MTHFR, RNF8, OXT, HLA-DRB1, GRIN2A, AVP, GRM8, ADM, PDE4B, GPX1, CNTN4, CNTN3, ASIC2, IL1RN, CP, PTCHD1, DHCR7, EGF,
AR, COP1, SCN7A, SLC9A9, MIF, MIR23A, TAF1C, PDE4A, STATH, SND1, AVPR1A, SYNGAP1, CADM1, MTF1, STK39, STX1A, SLC1A3, DHFR, SCAMP5, HTR3A, HTR3C, GZMB, IL2, MBD4, POMC,
IL1RAPL1, PTEN, MECP2, NTRK2, PLAUR, GJA1, SLC6A8, SLC6A4, CDH9, ROBO4, ROBO3, ROBO1, MBD3, SLC25A12, IL5, IL4, IL6, RPL10, PRKCB, STXBP6, FARP2, CALCA, RAB11FIP5, PIK3CG, DAO,
TNFRSF1B, PRKN, VIP, PASK, CDH10, GLO1, NTF4, IGF1, IGF2, RELN, CHRNA7, CHRNA4, AHI1, MAOA, MAOB, EXT1, ITGB3, TF, EGR2, FBXO40, IMMP2L, POU6F2, ACADSB, HTN1, DRD1,
DRD3, DAB1, NTF3, VWA8, IL15, IL13, IL10, COMT, PCDH10, HTR1B, HTR1D, NLGN3, GABBR1, ADSL, ASTN2, LAMB1, SHANK1, SHANK2, SHANK3, WNT2, MACROD2, DLGAP2, ABAT, CADPS2, C4B,
BCL2, HLA-A, AGAP1, NLGN1, NRP2, INPP1, DLX2, DLX1, NRCAM, ATP10A, HOXA1, NLGN4X, FMR1, MARK1, MAGEL2, ITGA4, SEZ6L2, PLA2G4A, REEP3, MET, HTR2A, GSTP1, IFNG, FOXP2, PRF1,
IGFBP3, ADNP, APC, XPC, RORA, CYP19A1, TCN2, NSD1, NOS2, NPAS2, AUTS13, AUTS12, AUTS11, GHR, DISC1, RAB39B, HDLBP, ZMYND11, GRIK2, GABRB3, AUTS7, TSC1, SLC40A1, UBE3A, HRAS,
JMJD1C, HOXD11, PITX1, JAKMIP1, SCT, TSC2, TBR1, AUTS3, AUTS1, GABRB1, RBFOX1, KCNMA1, AQP4, AUTS6, SLC19A1, AUTS8, SLC22A2, FOS, WIPI1, HTR2C, CASP3, TNF, SERPINI1, MAPK1, SOD1,
BMPR2, HMGCS1, CREB1, MAPK8, MAPK3, IL1B, MTR, SLC18A2, CASP7, PPARGC1A, ZFP14, DUSP1, MZF1, PFDN4, CYP3A4, ZNF687, CDKL2, HTR1A, ST8SIA4, GSK3B, DRD2, CYP2D6, RTP3

Link: http://ctdbase.org/detail.go?type=disease&acc=MESH:D001321
